Transcription factor: TFEB (transcription factor EB)
Species: Homo sapiens
Database: ChEA3 tissue library, endocrine glands
Content: genes co-expressed with the factor in samples of this tissue

Co-expressed genes (300):
DUX4L19, AXDND1, C5orf58, CYSRT1, VPS37D, C22orf46P, C10orf95, TMEM132C, CFAP410, DMRTC1, C9orf50, SYCE3, DNAI1, CARMIL3, LCN8, AC090505.5, CTC-559E9.12, DNMT3L, ADAMTS8, RSPH1, EN1, CKLF-CMTM1, NKX6-3, IL17REL, LCN1,
PRAMENP, NHERF4, IGLV3-12, DUSP13B, IGHV3-75, MCHR1, DNM1P32, IRX4, GJA8, KHDC1L, OR7E8P, OR1N1, RP11-496I2.4, DPPA3P1, PASD1, RPL36AP45, CYP26C1, RP11-430K21.2, IGLV4-3, RP11-167N4.5, MED15P3, IGKV1D-33, DBNDD1, SBK2, RPL5P31,
RPL7AP25, RP13-539F13.2, OR4C49P, CPNE6, TUBA3GP, DNM1P24, AC009947.5, OR4F6, RP11-583F24.5, RAC1P6, CTD-3187F8.7, TMEM225, AC007204.3, KRT18P45, OR7H2P, RP11-142I2.1, ARL5AP2, HMGN2P16, MMD2, GOT2P5, RPL17P45, AC011513.3, CYCSP53, RP11-349A22.2, DNM1P50,
AC066692.3, NEUROD6, AC064853.3, RLN2, MTCO3P20, IGLVIV-64, CFAP210, RP11-697E2.9, TMEM109, RPL26P3, PPP1R36, OR5BC1P, AMYP1, C18orf63, RP11-341B24.3, LRRC74A, RP11-615I2.3, CTD-2008P7.7, WBP1LP2, RBM8B, POU4F2, SUMO2P2, OR5M2P, MED15P5, RP11-427G18.1,
ACOD1, MRGPRX3, EQTN, NBPF13P, CCL4L2, FUCA1P1, HNRNPKP1, AL121578.7, RP11-402P6.13, OR6C66P, FAM170A, TRGV8, NFU1P1, ZDHHC20P1, GAPDHP47, LAMB4, TP73, KRTAP5-3, USH1C, CLUHP8, AP000403.3, CTB-31N19.2, LEP, RP4-614C10.4, RP11-424E7.6,
USP17L18, RP11-640M9.4, RPS23P2, OR7E110P, BTNL3, PCDHB5, HNRNPA1P60, PRAMEF13, RP11-78E6.1, SLC8A3, OR5H15, NOBOX, RP11-260A9.1, IGKV1OR10-1, OR13C1P, TEN1, RPL29P30, TBC1D3P3, CH17-164J11.1, IGKV1OR2-1, NODAL, OR10J1, ICE2P2, WIZP1, GPR179,
DMRTA2, RP11-545G3.2, HNRNPA1P19, AC004893.10, SYNGR4, RP13-254B10.1, FAM86LP, PRAMEF14, GUCA1A, SYCP2, RP11-411B10.4, C8A, CA7, RP11-536C10.20, RPS26P43, PRRX2, OR1H1P, OR4A6P, MTCO2P20, RP5-1119A7.11, AC144838.2, OR52Y1P, MIPEPP2, RP11-321E2.7, OR51A1P,
CXorf58, RP11-603B24.1, CD247, SLC4A1APP1, RP11-321E2.9, GNMT, NPM1P11, JMJD8, RANP4, RP11-321E2.8, HERC2P7, RP11-515C16.1, RP11-14J16.1, PCDHB17P, HORMAD2, GARIN1B, OR8B6P, RP11-560B16.5, RP11-467L19.8, DRGX, AC073135.4, RP11-479F13.1, HMGA1P3, OR13C3, MTMR8,
RPL23AP62, CCL25, SPO11, KCNK16, HNRNPA3P12, PAX3, RP11-1072N2.2, GPRC5D, ARL6IP1P1, IGKV1OR9-2, UBQLNL, RPS3AP1, AC098831.4, RPS24P17, RP11-366M4.17, SLC25A6P3, ACTG1P19, RP11-123M21.2, USP17L3, SHC1P2, RP11-138H8.4, SPHKAP, RP13-580B18.2, AK4P1, FAM197Y7,
PRG4, OR3A1, FHP1, ENSAP1, RPL12P34, ASB14, MARK2P9, RUNX3, CIPC, GABARAPL3, RP11-810P12.1, FADS2B, OR8B7P, RP3-514P16.1, CCNB2P1, HSPD1P11, RP11-388M20.7, KHSRPP1, OLIG3, RP11-6B6.3, DRC7, BEND5, DDX50P2, PRICKLE3, SMC1B,
B3GAT3P1, TP63, ALG1L13P, TPM3P9, ANGPT4, RP11-119H12.3, RPL23AP28, TNNI3K, PMS2P6, MYO5BP1, C3orf18, RP11-295P22.2, OR10J3, PCDHB18P, RP11-295H24.3, USP17L1, KRT17P5, RP11-266L9.1, RP11-401E5.2, KEAP1, RPS15AP12, TREML3P, SPATA22, IGLL1, DNAJC5G,
FBXO47, CCR6, USP17L17, RP11-551L14.7, RP5-1107A17.2, DDX50, ARSG, HPX, THAP12P4, ATP5MC1P8, RP11-411B10.5, RP11-686G8.1, TLE6, ZMYND12, ZNF354C, ZNF446, REEP1, HOXD10, UCKL1, RP11-277P12.6, COX6CP16, MDH1B, CREB3, RP3-399J4.2, MGAT4EP
